Organism: Homo sapiens
Source: CellMarker 2.0
Tissue: Cornea
Condition: normal

Marker genes (4):
- TLR4 (toll like receptor 4): reported as CD284; experiment (PMID 34182556)
- CD86 (CD86 molecule): experiment (PMID 34182556)
- TLR2 (toll like receptor 2): reported as CD282; experiment (PMID 34182556)
- HLA-DR: experiment (PMID 34182556)

Cell type: M1 macrophage, Cornea
Cell Ontology: CL:0000863
Papers: Time- and Stimulus-Dependent Characteristics of Innate Immune Cells in Organ-Cultured Human Corneal Tissue. Journal of innate immunity 2021 (PMID 34182556)
